GO term: astrocyte activation involved in immune response
Species: Canis lupus familiaris
Database: Gene Ontology annotations
Description: A change in the morphology or behavior of an astrocyte resulting from exposure to an activating factor such as a cellular or soluble ligand, leading to the initiation or perpetuation of an immune response.
Identifier: GO:0002265
Parent terms: is a cell activation involved in immune response; is a astrocyte activation
Aspect: biological process
Evidence codes: IEA electronic annotation

Genes annotated directly (1):
- PSEN1 (presenilin 1): involved in, IEA
